X-linked chondrodysplasia punctata 1
Mus musculus, Alliance of Genome Resources disease annotations

A chondrodysplasia punctata that is characterized by maxillary hypoplasia, stippled chondrodystrophy, flat nasal tip and short columella, and that has material basis in a mutation in the ARSE gene on chromosome Xp22.

Identifier: DOID:0060292
Synonyms: ARSE-RELATED DISORDERS; ARSL-RELATED DISORDER; arylsulfatase E deficiency; Brachytelephalangic Chondrodysplasia Punctata; CDPX1; chondrodystrophia calcificans congenita
Parent terms: is a X-linked recessive disease; is a chondrodysplasia punctata
Evidence codes: TAS traceable author statement

Associated genes (2):
- Nsdhl (NAD(P) dependent steroid dehydrogenase-like): implicated, TAS (Nsdhl<Bpa-1H>) PMID:6682087
- Ebp (EBP cholestenol delta-isomerase): implicated, TAS (Ebp<Td>) PMID:10391218
